TNP1 (Homo sapiens): relations recorded in curated interaction databases

TNP1 interacts with CSNK2A1 (BioGRID) [PMID 20524034]; DVL3 (IntAct/BioGRID) [PMID 32296183]; PPARA (BioGRID) [PMID 21967852]; PPARD (BioGRID) [PMID 21967852]; PPARG (BioGRID) [PMID 21967852]; PRKACA (BioGRID) [PMID 9837753]; PRKACB (BioGRID) [PMID 9837753]; PRKACG (BioGRID) [PMID 9837753]; PRKCA (BioGRID) [PMID 9837753]; SDCBP2 (IntAct/BioGRID) [PMID 25416956, 31515488].